Gene set: PMC1431703__F5
Species: Homo sapiens
Database: Harmonizome dataset PFOCR Pathway Figure Associations 2023
Description: Comparison of results with the known response pathway (Pathway Figure Optical Character Recognition, )
Study: PMC1431703
Link: https://pfocr.wikipathways.org/figures/PMC1431703__F5.html
Set type: pathway

Genes (10):
PLP1, MRPL9, CDC42, MRPL16, ISY1, MRPL28, CDC73, FAR1, PLP2, MRPL10
